# PMC4691640-1319578.f1.docx-2-CD24 Up Group

Organism: Homo sapiens
Source: Enrichr library Rummagene signatures
Set type: gene sets mined from supplementary tables of open-access papers
Resource: https://rummagene.com/

Labelled up (30):
IFIT1, FCRLA, SLC22A2, CMPK2, FOXS1, IFIT2, PI15, CXCL11, CXCL10, SLC16A6, AMIGO2, AGT, PLXDC1, CSNK1G1, TSPAN2, COL4A4, NOX4, IFIT1B, BATF2, COL10A1, SGCG, ADGRL3, ST6GAL2, PCDH19, COL5A3,
RSAD2, RDH16, LDLRAD4, NPTX1, ANKUB1

Study: PMC4691640
